Disease: alcoholic gastritis
Species: Rattus norvegicus
Database: Rat Genome Database disease ontology annotations
Identifier: DOID:8680
Synonyms: alcoholic gastritis, with hemorrhage; alcoholic gastritis, without mention of hemorrhage
Parent terms: is a gastritis
Evidence codes: IEP expression pattern

Genes annotated directly (5):
- Gpx2 (glutathione peroxidase 2): treatment, IEP PMID:24972622
- Gsr (glutathione-disulfide reductase): treatment, IEP PMID:24972622
- Il6 (interleukin 6): treatment, IEP PMID:24972622
- Nos2 (nitric oxide synthase 2): treatment, IEP PMID:24972622
- Tnf (tumor necrosis factor): treatment, IEP PMID:24972622
